Status Epilepticus
Homo sapiens, DisGeNET, all sources

UMLS: C0038220
Class: Disease or Syndrome

Score 0.3 or more (71):
- GRIA2 (glutamate ionotropic receptor AMPA type subunit 2)
- TNF (tumor necrosis factor)
- CASP3 (caspase 3)
- BDNF (brain derived neurotrophic factor)
- PTGS2 (prostaglandin-endoperoxide synthase 2)
- CNR1 (cannabinoid receptor 1)
- DMD (dystrophin)
- HMOX1 (heme oxygenase 1)
- CCL2 (C-C motif chemokine ligand 2)
- ANK3 (ankyrin 3)
- AQP4 (aquaporin 4)
- CASP8 (caspase 8)
- ABCC2 (ATP binding cassette subfamily C member 2)
- PTK2B (protein tyrosine kinase 2 beta)
- MEF2C (myocyte enhancer factor 2C)
- CCL3 (C-C motif chemokine ligand 3)
- SLC8A1 (solute carrier family 8 member A1)
- SLC8A3 (solute carrier family 8 member A3)
- SNTA1 (syntrophin alpha 1)
- SRC (SRC proto-oncogene, non-receptor tyrosine kinase)
- SSTR4 (somatostatin receptor 4)
- BECN1 (beclin 1)
- SLC12A5 (solute carrier family 12 member 5)
- SCN8A (sodium voltage-gated channel alpha subunit 8)
- NTRK2 (neurotrophic receptor tyrosine kinase 2)
- PNPO (pyridoxamine 5'-phosphate oxidase)
- POLG (DNA polymerase gamma, catalytic subunit)
- VEGFA (vascular endothelial growth factor A)
- HSPB1 (heat shock protein family B (small) member 1)
- NOS1 (nitric oxide synthase 1)
- CCR2 (C-C motif chemokine receptor 2)
- CAT (catalase)
- EPO (erythropoietin)
- GAP43 (growth associated protein 43)
- GRM5 (glutamate metabotropic receptor 5)
- IL1RN (interleukin 1 receptor antagonist)
- NOS2 (nitric oxide synthase 2)
- ATP2A2 (ATPase sarcoplasmic/endoplasmic reticulum Ca2+ transporting 2)
- CASP1 (caspase 1)
- CD40 (CD40 molecule)
- CDH2 (cadherin 2)
- CCR3 (C-C motif chemokine receptor 3)
- CCR7 (C-C motif chemokine receptor 7)
- CCR8 (C-C motif chemokine receptor 8)
- CRH (corticotropin releasing hormone)
- EIF2S1 (eukaryotic translation initiation factor 2 subunit alpha)
- FOS (Fos proto-oncogene, AP-1 transcription factor subunit)
- GDNF (glial cell derived neurotrophic factor)
- CCR10 (C-C motif chemokine receptor 10)
- GRM1 (glutamate metabotropic receptor 1)
- IL1B (interleukin 1 beta)
- JUN (Jun proto-oncogene, AP-1 transcription factor subunit)
- JUNB (JunB proto-oncogene, AP-1 transcription factor subunit)
- JUND (JunD proto-oncogene, AP-1 transcription factor subunit)
- KCNMA1 (potassium calcium-activated channel subfamily M alpha 1)
- LAMP2 (lysosome associated membrane protein 2)
- NGF (nerve growth factor)
- NTF3 (neurotrophin 3)
- NTRK3 (neurotrophic receptor tyrosine kinase 3)
- EIF2AK2 (eukaryotic translation initiation factor 2 alpha kinase 2)
- RET (ret proto-oncogene)
- SSTR1 (somatostatin receptor 1)
- SSTR2 (somatostatin receptor 2)
- SSTR3 (somatostatin receptor 3)
- SSTR5 (somatostatin receptor 5)
- PDXK (pyridoxal kinase)
- KCNK5 (potassium two pore domain channel subfamily K member 5)
- EIF2AK3 (eukaryotic translation initiation factor 2 alpha kinase 3)
- CCR9 (C-C motif chemokine receptor 9)
- RRM2B (ribonucleotide reductase regulatory TP53 inducible subunit M2B)
- HCN1 (hyperpolarization activated cyclic nucleotide gated potassium channel 1)

Score 0.1 to 0.3 (181):
ABCB1, GRIA1, BCL2, MTOR, GRIN2A, AIF1, DPYSL2, ADAM10, CFL1, GRN, GRIN1, GSK3B, MMP9, RELA, SOD2, ABCC8, ABCG2, HRH3, ABAT, ACAN, ALAD, APEX1, APOD, AQP1, ASCL1,
ATM, BAX, CCND1, BCL2L1, CASP2, CASP6, CKMT1B, CCR5, CRP, CX3CR1, CYP11A1, DAB1, NQO1, ELAVL4, GHSR, GRIK1, NR3C1, CXCL1, H2AX, HSD11B1, IDH2, IL6ST, IL18, KCNC4, KCNJ11,
KCNK3, NPY, NT5E, OGG1, PCP4, PGF, PLAT, PLAU, PLAUR, PRKCB, PROX1, RELN, PTPRZ1, QDPR, RGS4, CCL4, CX3CL1, CXCL12, SLC6A8, SLC8A2, TFAM, ADAM9, SOCS3, GJB6, XRN2,
NLGN1, HTRA2, MFN1, NLGN2, PPP1R1B, SCN1A, DNM1L, SLC1A2, ALDH5A1, KCNA2, SLC2A1, SZT2, PCDH19, EHMT1, AARS1, ATP1A1, ATP1A3, ALDH7A1, ATP6V1A, CACNA1A, CACNA1B, CACNA1E, CACNB4, CAD, CHD2,
CLCN2, CLTC, COX7B, CTSD, DHCR24, DNM1, ECE1, EEF1A2, FGF12, FH, GABRA1, GABRB2, GABRD, GABRG2, GALC, GRIA3, GRIN2D, HCCS, ITPA, KCNB1, KCNQ3, KIF11, PPP3CA, PRODH, QARS1,
SCN2A, SCN3A, SCN9A, SLC6A1, SMARCA2, STXBP1, YWHAG, EPM2A, AP3B2, JRK, GPAA1, SYNGAP1, SYNJ1, ST3GAL5, FIG4, DEAF1, PLPBP, CILK1, CNKSR2, TRAK1, RHOBTB2, ATP6V0A2, AMACR, ATXN10, PARS2,
NECAP1, BSCL2, CYFIP2, YARS2, ACTL6B, TRAPPC2L, WWOX, NDUFB11, CCDC88A, TWNK, PDSS2, TBC1D24, KCNT1, ARV1, CARS2, NARS2, UBA5, DHDDS, SLC19A3, TRIM8, COG8, LMNB2, TIMM50, EFHC1, NUS1,
DIS3L2, ARX, SLC13A5, NEXMIF, NHLRC1, RNU4ATAC

Score below 0.1, mostly text-mined (281):
P2RX7, MIR134, HMGB1, NFE2L2, GFAP, MIR146A, GABPA, GRIN2B, MAPK3, PVALB, F2R, ACHE, IL1A, MAPK8, S100B, MIR155, MIR21, ADK, CDK5, CREBBP, CRMP1, CSF1R, DCX, DDIT3, DLG4,
EIF4E, GABRA4, GCG, IL10, MT-CO2, P2RY1, PAM, PDGFRB, PIK3CA, PIK3CB, PIK3CD, PIK3CG, MAPK1, PTGER2, OPN1LW, SP1, SRF, TRPC3, TRPC6, TSC2, UTRN, SLC30A3, DENR, PEA15, NR1I2,
KEAP1, SPAG11B, RIPK3, MGLL, CABIN1, DAPK2, PAG1, PCBP4, GJD2, SLC52A2, PWAR1, MLKL, MIR22, MIR23A, SPAG11A, MTCO2P12, A2M, ASIC2, ACTB, ADORA2A, PARP1, AKT1, ALB, ANXA1, CXCR5,
TSPO, SERPING1, C5AR1, CALB2, CALCA, CD86, CD44, CDK4, CDKN2A, CDKN2C, CNR2, CRK, MAPK14, CYBA, CYP19A1, DIO2, DRD2, DRD4, S1PR1, EFNB3, EGR1, EGR3, MARK2, EPOR, ERBB4,
FGF2, FLT4, FMR1, GABBR1, GAPDH, GIP, GJA1, GJB1, GCLC, GLP1R, GOT1, FFAR1, GRK5, HDAC1, HRES1, HSPA4, IFIT1, IFNB1, IL4, IL6, IL13, IL17A, IRAK1, ITGAM, KCNJ3,
KCNJ6, KCNJ10, KCNK2, KCNQ2, KNG1, LCN2, LEP, LIMK1, MAP2, MMP3, MMP13, MPO, MST1, MTF1, MYD88, NEUROD1, OGDH, P2RX1, P2RX3, P2RX4, P2RX5, P2RY2, SERPINI1, PLA2G4A, POMC,
PPP2CA, MAPK10, PSMC1, PTEN, PTH1R, PTPN11, RASGRF1, UPF1, RPS6, RYR1, S100A9, SLC6A3, SLC12A2, SLC18A3, SMS, SPAST, SST, STAT2, STAT3, SYP, SYT1, TACR1, TAT, TGFBR2, THBS1,
TLR3, TLR4, TP53, TRAF6, TSC1, TYRO3, UBE2I, UCHL1, UGCG, UROD, VEGFC, VIP, AIMP2, MAFK, H4C9, H4C1, H4C4, H4C6, H4C12, H4C11, H4C3, H4C8, H4C2, H4C5, H4C13,
H4C14, DYRK2, TP63, SOCS1, GALR2, CDK5R1, CDKL2, P2RX6, ZBED1, MSC, PPIG, LONP1, ZFYVE9, GRAP2, ADAMTS4, EEF1E1, PTGES, PPP6R2, SV2A, ZNF197, DCAF7, CDK2AP2, ATG7, CXCL13, AHSA1,
SUB1, TPPP, ADAMTS5, RPP14, KLK8, SYNPO, ATF5, P2RX2, MPRIP, SIRT3, RNF19A, POLDIP2, SGSM3, LAMTOR2, KCNIP1, NOX4, NDUFA13, ATRAID, SF3B6, KCNK10, UGT1A7, UGT1A6, UGT1A1, TMED9, TRPM4,
TRPM7, LAMTOR1, ATG16L1, RHOT1, CCDC91, SAGE1, FAM20C, TRPV4, GORASP1, WNK1, LRFN4, RTL10, NDEL1, H4C16, TPPP2, RSS, OPN5, NPAS4, BTBD8, MIR187, MIR203A, MIR96, H4C15, MIR451A, ZGLP1,
C20orf181, FTX, P2RX5-TAX1BP3, H3P12, H3P8, H3P45
